Organism: Homo sapiens
Source: miEAA, miRTarBase mature

microRNAs (5):
hsa-miR-491-5p, hsa-miR-335-5p, hsa-miR-615-3p, hsa-miR-505-5p, hsa-miR-106b-3p

microRNA set: KDM4B
